Organism: Gallus gallus
Source: Gene Ontology annotations
Aspect: biological process
Evidence codes: IEA electronic annotation; ISS sequence or structural similarity

Genes annotated directly (2):
- P2RY1 (purinergic receptor P2Y1): involved in, ISS
- P2RY6 (pyrimidinergic receptor P2Y6): involved in, IEA

Further genes annotated to more specific terms (4):
- LOC101748756 (ryanodine receptor 1-like)
- CACNA1S (calcium voltage-gated channel subunit alpha1 S)
- RYR2 (ryanodine receptor 2)
- CASQ2 (calsequestrin 2)

GO term: cellular response to purine-containing compound
Any process that results in a change in state or activity of a cell (in terms of movement, secretion, enzyme production, gene expression, etc.) as a result of a purine-containing compound stimulus.
Identifier: GO:0071415
Parent terms: is a response to purine-containing compound
Child terms with annotated genes: cellular response to caffeine (4)
